Organism: Homo sapiens
Source: Enrichr library Rare Diseases AutoRIF Gene Lists
Set type: genes associated with a disease
Resource: https://amp.pharm.mssm.edu/geneshot/

Genes (110):
- ABO (ABO, alpha 1-3-N-acetylgalactosaminyltransferase and alpha 1-3-galactosyltransferase)
- ACADM (acyl-CoA dehydrogenase medium chain)
- ADA (adenosine deaminase)
- AFP (alpha fetoprotein)
- AGMO (alkylglycerol monooxygenase)
- ANG (angiogenin)
- ANKAR (ankyrin and armadillo repeat containing)
- APOB (apolipoprotein B)
- APOE (apolipoprotein E)
- APP (amyloid beta precursor protein)
- ATR (ATR checkpoint kinase)
- BAD (BCL2 associated agonist of cell death)
- BDNF (brain derived neurotrophic factor)
- BOLL (boule RNA binding protein)
- BRCA1 (BRCA1 DNA repair associated)
- C2 (complement C2)
- C3 (complement C3)
- CA1 (carbonic anhydrase 1)
- CA2 (carbonic anhydrase 2)
- CA3 (carbonic anhydrase 3)
- CAD (carbamoyl-phosphate synthetase 2, aspartate transcarbamylase, and dihydroorotase)
- CBS (cystathionine beta-synthase)
- CCL4 (C-C motif chemokine ligand 4)
- CCR5 (C-C motif chemokine receptor 5)
- CD4 (CD4 molecule)
- CD40 (CD40 molecule)
- CD46 (CD46 molecule)
- CFTR (CF transmembrane conductance regulator)
- CGA (glycoprotein hormones, alpha polypeptide)
- CHAT (choline O-acetyltransferase)
- CIT (citron rho-interacting serine/threonine kinase)
- CNP (2',3'-cyclic nucleotide 3' phosphodiesterase)
- COIL (coilin)
- CTNS (cystinosin, lysosomal cystine transporter)
- DCC (DCC netrin 1 receptor)
- DDC (dopa decarboxylase)
- DHFR (dihydrofolate reductase)
- DMD (dystrophin)
- DNAJC12 (DnaJ heat shock protein family (Hsp40) member C12)
- EFS (embryonal Fyn-associated substrate)
- EMD (emerin)
- FAH (fumarylacetoacetate hydrolase)
- FAIM (Fas apoptotic inhibitory molecule)
- FAS (Fas cell surface death receptor)
- FLG (filaggrin)
- G6PD (glucose-6-phosphate dehydrogenase)
- GAL (galanin and GMAP prepropeptide)
- GALT (galactose-1-phosphate uridylyltransferase)
- GCH1 (GTP cyclohydrolase 1)
- GFAP (glial fibrillary acidic protein)
- GPX1 (glutathione peroxidase 1)
- HNF1A (HNF1 homeobox A)
- HNF1B (HNF1 homeobox B)
- HP (haptoglobin)
- HPD (4-hydroxyphenylpyruvate dioxygenase)
- HPRT1 (hypoxanthine phosphoribosyltransferase 1)
- HRC (histidine rich calcium binding protein)
- IGF1 (insulin like growth factor 1)
- INS (insulin)
- KIT (KIT proto-oncogene, receptor tyrosine kinase)
- KY (kyphoscoliosis peptidase)
- LPP (LIM domain containing preferred translocation partner in lipoma)
- MAG (myelin associated glycoprotein)
- MAK (male germ cell associated kinase)
- MAL (mal, T cell differentiation protein (MAL blood group))
- MALL (mal, T cell differentiation protein like)
- MARCO (macrophage receptor with collagenous structure)
- MBP (myelin basic protein)
- MTHFR (methylenetetrahydrofolate reductase)
- MYC (MYC proto-oncogene, bHLH transcription factor)
- NIPSNAP1 (nipsnap homolog 1)
- NOS1 (nitric oxide synthase 1)
- NOS2 (nitric oxide synthase 2)
- NOS3 (nitric oxide synthase 3)
- NOX4 (NADPH oxidase 4)
- NUCLEOLIN (nucleolin multifunctional protein)
- OTC (ornithine transcarbamylase)
- PAH (phenylalanine hydroxylase)
- PAM (peptidylglycine alpha-amidating monooxygenase)
- PCBD1 (pterin-4 alpha-carbinolamine dehydratase 1)
- PCNA (proliferating cell nuclear antigen)
- PHC1 (polyhomeotic homolog 1)
- PIP (prolactin induced protein)
- PKD2 (polycystin 2, transient receptor potential cation channel)
- POMC (proopiomelanocortin)
- PRC1 (protein regulator of cytokinesis 1)
- PRKN (parkin RBR E3 ubiquitin protein ligase)
- PRL (prolactin)
- PTH (parathyroid hormone)
- PTS (6-pyruvoyltetrahydropterin synthase)
- QDPR (quinoid dihydropteridine reductase)
- RAC1 (Rac family small GTPase 1)
- REN (renin)
- RHO (rhodopsin)
- SLC7A5 (solute carrier family 7 member 5)
- SNAP25 (synaptosome associated protein 25)
- SPR (sepiapterin reductase)
- TAT (tyrosine aminotransferase)
- TCTA (T cell leukemia translocation altered)
- TERT (telomerase reverse transcriptase)
- TF (transferrin)
- TG (thyroglobulin)
- TLE5 (TLE family member 5, transcriptional modulator)
- TNF (tumor necrosis factor)
- TPH1 (tryptophan hydroxylase 1)
- TPH2 (tryptophan hydroxylase 2)
- TTR (transthyretin)
- TYR (tyrosinase)
- UBC (ubiquitin C)
- VASP (vasodilator stimulated phosphoprotein)

Gene set: Tetrahydrobiopterin deficiency
